# Golgi apparatus

Organism: Aspergillus nidulans FGSC A4
Source: Gene Ontology annotations
Aspect: cellular component
Evidence codes: IBA biological aspect of ancestor; IEA electronic annotation

A membrane-bound cytoplasmic organelle of the endomembrane system that further processes the core oligosaccharides (e.g. N-glycans) added to proteins in the endoplasmic reticulum and packages them into membrane-bound vesicles. The Golgi apparatus operates at the intersection of the secretory, lysosomal, and endocytic pathways.

Genes annotated directly (1):
- ANIA_05705 (GOLPH3/VPS74 family protein): is active in, IEA | located in, IEA

Genes annotated directly: located in, IEA (18):
ANIA_10878, ANIA_03576, ANIA_08828, ANIA_00706, ANIA_01038, arfA, ANIA_05868, ANIA_07682, ANIA_05450, ANIA_08291, ANIA_06533, ANIA_03594, ANIA_04547, ANIA_05926, ANIA_05579, tlgB, ANIA_04207, hulA

Genes annotated directly: is active in, IBA (43):
ANIA_00063 ANIA_00086 ANIA_00347 ANIA_00377 ANIA_00675 ANIA_00913 ANIA_01076 ANIA_01154 ANIA_01290 ANIA_01352 ANIA_01973 ANIA_02308 ANIA_02480 ANIA_02752 ANIA_03906 ANIA_04281 ANIA_04446 ANIA_04537 ANIA_04814 ANIA_04895 ANIA_04930 ANIA_05100 ANIA_05347 ANIA_05668 ANIA_06058
ANIA_06596 ANIA_06598 ANIA_06857 ANIA_07444 ANIA_08119 ANIA_08194 ANIA_10098 ANIA_10193 ANIA_10705 ANIA_10804 ANIA_10947 erf2 erv25 pfa3 pfa4 pfa5 swf1 vps10

Genes annotated directly: is active in, IBA | located in, IEA (11):
ANIA_10724, ANIA_06571, ANIA_00634, ANIA_01082, ANIA_01210, ANIA_05912, ANIA_07602, ANIA_00210, ANIA_08488, ANIA_04017, ANIA_10186

Genes annotated directly: is active in, IEA (5):
ANIA_01969 ANIA_04287 ANIA_07562 ANIA_08710 kexB

Further genes annotated to more specific terms (117):
akr1 ANIA_00367 ANIA_00665 ANIA_00762 ANIA_00861 ANIA_00922 ANIA_01177 ANIA_01229 ANIA_01248 ANIA_01283 ANIA_01297 ANIA_01335 ANIA_01620 ANIA_02011 ANIA_02050 ANIA_02222 ANIA_02288 ANIA_02626 ANIA_02736 ANIA_02738 ANIA_03015 ANIA_03026 ANIA_03029 ANIA_03080 ANIA_03098
ANIA_03122 ANIA_03438 ANIA_03439 ANIA_03692 ANIA_03841 ANIA_03948 ANIA_04014 ANIA_04095 ANIA_04209 ANIA_04235 ANIA_04358 ANIA_04395 ANIA_04463 ANIA_04502 ANIA_04528 ANIA_04716 ANIA_04767 ANIA_04886 ANIA_04991 ANIA_05127 ANIA_05414 ANIA_05641 ANIA_05682 ANIA_05710 ANIA_05788
ANIA_05915 ANIA_05950 ANIA_05972 ANIA_06033 ANIA_06080 ANIA_06112 ANIA_06120 ANIA_06128 ANIA_06216 ANIA_06289 ANIA_06307 ANIA_06531 ANIA_06614 ANIA_06628 ANIA_06709 ANIA_06825 ANIA_07302 ANIA_07311 ANIA_07462 ANIA_07534 ANIA_07601 ANIA_07672 ANIA_07679 ANIA_07993 ANIA_08171
ANIA_08226 ANIA_08795 ANIA_08806 ANIA_08809 ANIA_08986 ANIA_09086 ANIA_09464 ANIA_09526 ANIA_10033 ANIA_10041 ANIA_10265 ANIA_10313 ANIA_10404 ANIA_10442 ANIA_10508 ANIA_10594 ANIA_10604 ANIA_10676 ANIA_10791 ANIA_10826 ANIA_10984 ANIA_11127 ANIA_11141 ANIA_11226 ANIA_11500
atg9 cog6 dop1 glfB gmt1 gmt2 hut1 kex1 pmr1 PSD2 sar1 sec23 sec24 sly1 svf1 tvp38 yop1

Identifier: GO:0005794
Synonyms: Golgi complex
Parent terms: is a intracellular membrane-bounded organelle; part of cytoplasm; part of endomembrane system
Child terms with annotated genes: Golgi membrane (99); GARP complex (4); Golgi lumen (1); cis-Golgi network (13); COG complex (4); COPI vesicle coat (7); clathrin coat of trans-Golgi network vesicle (7); exomer complex (2); Ric1-Rgp1 guanyl-nucleotide exchange factor complex (2); inositol phosphoceramide synthase complex (2); Golgi apparatus subcompartment (55); TRAPPII protein complex (8); TRAPPIII protein complex (4)
